anodontia
Homo sapiens, Alliance of Genome Resources disease annotations

A tooth disease that is characterized by complete absence of permanent teeth.

Identifier: DOID:13714
Synonyms: complete absence of teeth; developmental absence of tooth; selective tooth agenesis with or without orofacial cleft; total anodontia of permanent and deciduous teeth
Parent terms: is a tooth agenesis
Child terms with annotated genes: hypomyelinating leukodystrophy 7 (1); Axenfeld-Rieger syndrome type 1 (2); solitary median maxillary central incisor (1); Schopf-Schulz-Passarge syndrome (1); GAPO syndrome (1); hypohidrotic ectodermal dysplasia (9); tooth and nail syndrome (1)
Evidence codes: IAGP association of genotype and phenotype

Associated genes (6):
- DKK1 (dickkopf Wnt signaling pathway inhibitor 1): implicated, IAGP PMID:22984994
- GLI3 (GLI family zinc finger 3): implicated, IAGP PMID:22984994
- MMP13 (matrix metallopeptidase 13): implicated, IAGP PMID:24351915
- MMP9 (matrix metallopeptidase 9): implicated, IAGP PMID:24351915
- MSX1 (msh homeobox 1): implicated, IAGP PMID:8696335
- POLR3GL (RNA polymerase III subunit GL): implicated, IAGP

Further genes annotated to more specific terms (15):
EDAR ANTXR1 EDARADD SHH LEF1 KDF1 WNT10A PITX2 NFKBIA IKBKG CST6 POLR3A TRAF6 EDA HMGN2
